Organism: Homo sapiens
Source: Harmonizome dataset MotifMap Predicted Transcription Factor Targets
Set type: transcription factor
Association: target gene-transcription factor associations predicted using known transcription factor binding site motifs
Measurement: association by computational motif search

Genes (2263):
AACS, AAK1, ABAT, ABCB5, ABCC12, ABCC9, ABCD3, ABI2, ABI3BP, ABL1, ABRACL, ACACA, ACAD8, ACAD9, ACER3, ACLY, ACOT13, ACOT9, ACP3, ACSBG1, ACSF2, ACSL1, ACSL5, ACSL6, ACSM4,
ACTN1, ACTR10, ACTR3, ADAM10, ADAM17, ADAM21, ADAMTS12, ADAMTS19, ADAMTS5, ADAMTSL1, ADAR, ADARB1, ADARB2, ADCK1, ADCY10P1, ADCY4, ADGRB2, ADGRB3, ADGRD2, ADGRF1, ADGRG3, ADGRG6, ADGRL2, ADGRL3, ADGRL4,
ADGRV1, ADIPOR2, ADORA1, ADSL, AFF2, AFP, AGL, AGO1, AHCY, AHCYL2, AIFM1, AIFM2, AJUBA, AKAP13, AKAP19, AKAP3, AKAP6, AKAP9, AKR1B1, ALB, ALCAM, ALG6, ALG9, ALKAL1, ALOX12,
ALPK3, ALYREF, AMBP, AMD1, AMER2, AMY2B, ANAPC16, ANAPC7, ANK2, ANKHD1, ANKIB1, ANKK1, ANKRD13B, ANKRD13C, ANKRD28, ANKRD34C, ANKRD6, ANKS1B, ANKZF1, ANLN, ANTXR1, ANTXR2, ANXA1, ANXA2P1, AOPEP,
AOX1, AP1G2, AP2M1, AP3B2, AP3M1, AP4B1, AP4B1-AS1, APBB1IP, APC, APLP2, APOA5, APOBEC2, APOM, APP, AQP1, AQP11, AQR, AREL1, ARFGAP2, ARFGAP3, ARFIP1, ARHGAP21, ARHGAP30, ARHGAP31, ARHGAP44,
ARHGEF11, ARHGEF12, ARHGEF2, ARHGEF28, ARHGEF37, ARHGEF9, ARID1A, ARID3C, ARID5A, ARID5B, ARIH1, ARL14EP, ARMC12, ARMH1, ARMH4, ARNT2, ARPP21, ARRB2, ARRDC3-AS1, ARSB, ART4, ASB15, ASB7, ASTN1, ATF7IP,
ATG4C, ATM, ATOX1, ATP13A4, ATP1A2, ATP1B1, ATP2B1-AS1, ATP2B4, ATP2C2, ATP4B, ATP5F1B, ATP6V0A1, ATP8B4, ATPAF2, ATRAID, ATRX, ATXN1, ATXN1L, ATXN7L1, ATXN7L2, AVIL, AVL9, B2M, B3GNT5, B4GALNT1,
BACE1, BACH1, BAIAP2L2, BANF2, BARHL2, BARX2, BASP1, BASP1-AS1, BBOX1, BBS2, BCAP29, BCAR3, BCL11A, BCL9, BEND4, BEND7, BHLHE22, BHLHE41, BICD1, BLNK, BLOC1S1, BLTP1, BLTP2, BMAL1, BMI1,
BMPR1B, BMX, BNIP3L, BOC, BRCA2, BRS3, BRWD1, BTBD3, BTBD7, BTBD8, BTC, BTN2A1, BTN2A3P, C12orf75, C12orf76, C17orf100, C17orf58, C1D, C1orf122, C1orf54, C2, C3orf49, C5orf22, C5orf24, C5orf63,
C6orf163, C6orf89, C9orf85, CA14, CA7, CA9, CACHD1, CACNA1B, CACNA1C, CACNA1F, CACNA2D3, CACNB3, CACNG5, CADM1, CADPS2, CAGE1, CALHM4, CALM1, CALML5, CAMK2N1, CAPN13, CAPZA2, CARNMT1, CASD1, CASP2,
CASP8, CAT, CATSPERT, CAV2, CBLL1, CBR4, CBX2, CBX3, CCDC13, CCDC13-AS1, CCDC149, CCDC172, CCDC177, CCDC18, CCDC180, CCDC196, CCDC33, CCDC34, CCDC38, CCDC47, CCDC50, CCDC59, CCDC91, CCK, CCKAR,
CCL11, CCL7, CCM2L, CCN6, CCNA2, CCND1, CD1E, CD2, CD200, CD200R1, CD34, CD3D, CD44, CD48, CD53, CD93, CD96, CDC20B, CDC27, CDC42BPG, CDH8, CDHR1, CDK1, CDK13, CDK14,
CDK4, CDKAL1, CDON, CDYL, CEACAM1, CELF2, CELF4, CENPF, CEP164, CEP250, CEP350, CEP57L1, CEP68, CEP95, CERS6, CETN2, CFAP206, CFAP20DC, CFAP47, CFAP54, CFAP65, CFAP92, CFHR4, CFLAR, CGNL1,
CH25H, CHAT, CHCHD4, CHD2, CHD6, CHD8, CHM, CHN1, CHN2, CHP1, CHRM4, CHRNA5, CHRNA6, CHRNA7, CHST3, CHSY1, CHTOP, CIMAP1D, CKAP2, CKS2, CLCC1, CLDN11, CLDN2, CLDN24, CLDN4,
CLEC3A, CLEC4D, CLIC5, CLIP4, CLK2, CLPX, CLSTN3, CMAHP, CMTM2, CNBD1, CNGB1, CNIH4, CNKSR2, CNOT4, CNOT7, CNOT8, CNTD1, CNTF, CNTN1, CNTN4, CNTN5, CNTRL, COG3, COL14A1, COL17A1,
COL1A2, COL25A1, COL28A1, COL4A2, COL6A3, COL6A6, COL9A3, COMMD2, COPA, COPS7B, COPZ2, COQ3, COQ5, CORIN, CORO2B, COTL1, COX16, CP, CPA2, CPA5, CPA6, CPD, CPE, CPEB4, CPQ,
CPSF6, CRACD, CRAMP1, CRB1, CRBN, CREB3, CREB3L2, CREB3L4, CREB5, CREBL2, CRH, CRHR1, CRIP2, CRIPTO, CRIPTO3, CRISPLD1, CRYBA1, CRYGD, CRYM, CSF3, CSMD2, CSN1S1, CSN1S2BP, CSNK1A1P1, CSRP2,
CSRP3, CST11, CSTB, CSTF2, CTHRC1, CTNNA2, CTNNB1, CTNND2, CTSC, CTXN1, CUEDC2, CUL9, CWC25, CWF19L2, CX3CR1, CXCL12, CXorf38, CYBB, CYCSP52, CYLC2, CYMP, CYP19A1, CYP24A1, CYP2C19, CYP4B1,
CYTH1, DAB2IP, DACT1, DACT3-AS1, DAD1, DAOA-AS1, DAPK1, DAZAP2, DCAF5, DCP1B, DCTN2, DDHD1, DDO, DDR2, DDX12P, DDX17, DDX42, DEF6, DEFB114, DENND1B, DENND2A, DENND2B, DENND4B, DENND4C, DEPDC1B,
DEPDC5, DERL2, DGKA, DGKG, DGKI, DHRS3, DHRS9, DHX15, DHX29, DHX30, DHX36, DHX40, DHX8, DICER1, DIMT1, DIS3, DIS3L, DIS3L2, DISP2, DISP3, DIXDC1, DKK2, DLG1, DLG1-AS1, DLG2,
DLG3, DLGAP1, DLGAP1-AS3, DLGAP1-AS4, DLGAP4, DLX5, DLX6, DMAC2L, DMC1, DMD, DMGDH, DMRT2, DMTF1, DNAAF6, DNAH11, DNAH2, DNAH6, DNAH9, DNAJA1, DNAJC10, DNMT3B, DOCK10, DOCK4, DPF3, DPH2,
DPH3, DPH5, DPP6, DPT, DPYS, DPYSL2, DRC8, DRC9, DRD3, DROSHA, DSC2, DSE, DSG3, DSG4, DSTN, DTNA, DTX2, DUS4L, DUSP14, DUSP21, DUSP7, DYM, DYNLL2, DZIP1, E2F3,
E2F8, EBAG9, EBF2, EBF3, EBLN2, ECI1, ECM2, ECPAS, EDARADD, EED, EFCAB10, EFCAB5, EFCAB7, EFNA1, EFNA2, EFNA3, EFNA4, EFNA5, EFNB2, EGF, EGFEM1P, EGFLAM, EGFR, EGR3, EGR4,
EHD4, EHF, EIF2B4, EIF2D, EIF3A, EIF3H, EIF4G1, EIF5, ELAPOR1, ELAVL4, ELK4, ELOVL4, EML4, EML5, EMSY, ENAM, ENO1, ENSA, ENTPD4, EPAS1, EPB41L1, EPB41L3, EPG5, EPHA4, EPSTI1,
ERAL1, ERBIN, ERC1, ERCC4, ERCC5, ERG, ERGIC1, ERMAP, ESR1, ESRG, ESRP1, ESRRG, ETF1, ETV3, ETV6, EVL, EWSR1, EXD2, EXOC7, EYA2, EYA4, F3, FAABTP, FABP3, FABP4,
FADS1, FADS2, FAM110B, FAM110D, FAM114A1, FAM124B, FAM135A, FAM13A, FAM13C, FAM181B, FAM186B, FAM220A, FAM222A, FAM53C, FANCD2OS, FANCL, FATE1, FBL, FBLIM1, FBLL1, FBLN1, FBXL2, FBXL7, FBXO42, FBXO45,
FBXO9, FBXW4, FCGR2C, FDFT1, FETUB, FEZ1, FGB, FGD2, FGD4, FGF12, FGF16, FGFR2, FHIP1A, FHL1, FHL5, FIRRM, FIS1, FKTN, FLJ31662, FLJ38576, FLJ40288, FLJ42351, FLJ44635, FLRT2, FMN2,
FMO1, FMO2, FMO6P, FN1, FNBP1L, FNDC3A, FNDC5, FOXD3, FOXN1, FOXN3, FOXN3-AS1, FOXO3, FOXP2, FOXQ1, FRA10AC1, FRAS1, FRMD4A, FRMD4B, FRMD6, FRMD6-AS2, FRRS1, FRRS1L, FRYL, FSCN3, FSHR,
FUT1, FYN, FZD7, G3BP1, GABBR1, GABRA2, GABRP, GAD1, GADD45A, GALM, GALNT11, GALNT16, GALNT17, GAREM1, GARIN4, GARNL3, GART, GAS2, GATA4, GBE1, GCH1, GCNT1, GCNT7, GDAP1, GDF5-AS1,
GEMIN6, GFER, GFI1, GFOD1, GFRAL, GHITM, GIMD1, GIPC2, GJA1, GJA5, GJC1, GJD2, GKN2, GLA, GLIS3, GLMN, GNAL, GNAQ, GNAS, GNAT3, GNB5, GNG2, GNL2, GNPAT, GNS,
GOLGA1, GOLGA7B, GORAB, GORASP2, GPBP1, GPC2, GPC4, GPD2, GPHB5, GPNMB, GPR101, GPR12, GPR137C, GPR149, GPR156, GPR174, GPR179, GPR37L1, GPR82, GPRC5D, GPSM2, GRAMD1A, GRAMD2B, GRAP2, GREB1,
GRHPR, GRIA4, GRID2IP, GRIK2, GRM1, GRM6, GSG1, GSTCD, GSTO1, GSTT1, GTF2E1, GTPBP10, GTSF1, GUCY1A2, GUCY1B1, GUCY1B2, GUCY2C, GXYLT2, H1-3, H2AX, H4C2, HAND2, HARS1, HAS3, HAVCR2,
HCAR1, HCCAT5, HDAC9, HEBP1, HECW1, HEPH, HEPHL1, HERC2, HERPUD1, HERPUD2, HFM1, HGF, HHLA2, HIC2, HIGD1B, HIKESHI, HIPK3, HIVEP3, HJV, HLA-DQB1, HLA-DQB2, HMG20B, HNF1B, HNRNPA1, HNRNPH1,
HNRNPH3, HNRNPU, HOMEZ, HOOK3, HOXA11, HOXA6, HOXB-AS3, HOXB9, HOXC10, HOXD-AS2, HOXD11, HOXD12, HOXD13, HOXD3, HPF1, HPS1, HSD11B1, HSP90AB1, HSPA12A, HSPA1B, HSPD1, HTATSF1, HTR1A, HTR2A, HTR3B,
HYDIN, HYLS1, IBSP, ICA1L, IDH3B, IER3, IER5L, IFI44, IFNGR1, IFNL2, IFRD1, IFT81, IGF1R, IGF2BP1, IGSF3, IGSF9B, IL13RA1, IL17A, IL17RA, IL18, IL18BP, IL1R2, IL2, IL20RB, IL24,
IL25, IL26, ILDR2, IMPG1, INHBA, INHBB, INPP4B, INPP5B, INPP5K, INPPL1, INSL6, INSM1, INTS14, INTS4, INTS5, INTS8, IPCEF1, IPO13, IPO9, IQCF5, IQCH-AS1, IQGAP2, IRF1, IRF2, IRF3,
ISG20, ISL1, ISL2, IST1, ITFG2, ITGA1, ITGAE, ITGAV, ITGB1, ITPR2, ITSN2, JAML, JARID2, JDP2, JMJD1C, JUN, KALRN, KANK1, KAT14, KAT5, KAT6B, KATNA1, KATNBL1, KBTBD3, KCNA3,
KCNAB1-AS2, KCND2, KCNH2, KCNH7, KCNH8, KCNJ16, KCNJ6, KCNK16, KCNK18, KCNMA1, KCNMB2, KCNN1, KCNQ1DN, KCTD1, KCTD12, KCTD18, KCTD2, KDM1A, KDM3B, KDM5B, KDM6A, KDR, KHDRBS1, KIAA0586, KIAA0894,
KIAA1191, KIAA1217, KIAA1328, KIDINS220, KIF13A, KIF1B, KIF26B, KIF3C, KIF5A, KIFC1, KIFC3, KIRREL1, KIRREL3, KIT, KLC4, KLF3, KLF6, KLHDC3, KLHL24, KLHL31, KLHL41, KLRB1, KMT2A, KMT5A, KPNA3,
KPNB1, KRT12, KRT17, KRT33A, KRT40, KRT76, KRTAP1-1, KRTAP11-1, KRTAP12-1, KRTAP19-6, KRTAP19-8, KRTAP4-12, KTN1, L3MBTL1, LAMA4, LAMB3, LAMP2, LANCL2, LARGE1, LARP7, LBX1, LCE1C, LCE1E, LCK, LCP2,
LCT, LDB3, LDHD, LDLRAD4, LEF1-AS1, LHPP, LHX9, LIF, LIMS1, LIN37, LINC00251, LINC00269, LINC00303, LINC00381, LINC00466, LINC00474, LINC00486, LINC00499, LINC00536, LINC00598, LINC00619, LINC00670, LINC00840, LINC00856, LINC00900,
LINC01148, LINC01551, LINC02089, LINC02381, LINC02817, LINC03147, LIPE-AS1, LIPN, LMBR1L, LMO4, LMO7, LOC100129148, LOC100130452, LOC100130673, LOC100131626, LOC100132078, LOC100134368, LOC100289230, LOC100505474, LOC100505841, LOC100506083, LOC100506136, LOC100506178, LOC100506321, LOC100506895,
LOC100507346, LOC100507462, LOC100507557, LOC100630918, LOC100652770, LOC100652824, LOC148413, LOC283299, LOC284788, LOC285626, LOC285768, LOC285847, LOC339593, LOC388942, LOC400620, LOC441204, LOC643339, LOC646719, LOC646999, LOC649133, LOC728730, LOC729506, LOC729950, LOXL2, LOXL4,
LPIN1, LPP, LPXN, LRBA, LRP11, LRP4, LRRC30, LRRC45, LRRC7, LRRN1, LRRTM4, LSM12, LSM14B, LTAP1, LTN1, LUC7L2, LY75, LYPD1, LYPD3, LYRM4, LYZL1, MACF1, MACROD2, MAD2L1BP, MADD,
MAEL, MAG, MAGEA10, MAGEA4, MAGEB10, MAGED4, MAGI1, MAGI2, MAGI2-AS2, MAGIX, MAL, MAMDC2, MAMLD1, MAMSTR, MAN1A1, MANEAL, MAOB, MAP1A, MAP1B, MAP2, MAP3K13, MAP3K15, MAP4, MAP4K2, MAP4K4,
MAP4K5, MAP7D2, MAP9, MAPDA, MAPK1IP1L, MAPK8, MAPKAP1, MARCHF10, MARCHF3, MARCKS, MARCKSL1, MARF1, MARS1, MARVELD3, MAST2, MAST4, MATCAP2, MATN2, MBD1, MBD2, MBD4, MBNL1, MBNL1-AS1, MBNL2, MBOAT7,
MC5R, MCCC1, MCF2L, MCF2L2, MDGA2, MECOM, MED12, MED12L, MED6, MEF2A, MEG3, MEG9, MEGF9, MELK, MEPE, MESD, MEX3B, MEX3C, MFSD6, MGA, MGAT4A, MGC27382, MGC34796, MICAL3, MID1,
MILR1, MINAR1, MINPP1, MIPEP, MIPOL1, MIR100, MIR107, MIR124-2, MIR124-3, MIR1252, MIR1258, MIR125B1, MIR1284, MIR135A2, MIR135B, MIR138-1, MIR155HG, MIR16-1, MIR16-2, MIR181A2HG, MIR190A, MIR190B, MIR1915, MIR193A, MIR197,
MIR200B, MIR206, MIR301A, MIR30C1, MIR31, MIR3115, MIR3124, MIR3127, MIR3129, MIR3157, MIR3184, MIR3201, MIR33B, MIR363, MIR3666, MIR3668, MIR3691, MIR383, MIR3909, MIR3926-1, MIR3977, MIR4268, MIR4279, MIR4300, MIR4324,
MIR4437, MIR4503, MIR4519, MIR452, MIR4524A, MIR4637, MIR4665, MIR4688, MIR4693, MIR4694, MIR4709, MIR4720, MIR4729, MIR4778, MIR4781, MIR4785, MIR4794, MIR488, MIR5092, MIR548F2, MIR548F5, MIR548H2, MIR550A1, MIR550B1, MIR554,
MIR5681B, MIR577, MIR599, MIR660, MIR668, MIR671, MIR708, MIR744, MIR9-1HG, MIR924HG, MIR942, MIR99A, MIRLET7A2, MIRLET7I, MITF, MKRN3, MLH1, MLH3, MMP14, MMS19, MNAT1, MOB3C, MOB4, MON2, MORC4,
MPDU1, MPP3, MPPE1, MPRIP, MPST, MPZL1, MRC2, MRM3, MRPL15, MRPL9, MRPS18A, MRPS27, MRPS6, MSH5-SAPCD1, MSI2, MSL3, MSRA, MT-TA, MTA2, MTAP, MTCP1, MTHFD2L, MTMR10, MTMR11, MTRNR2L8,
MTTP, MTX3, MUM1, MUTYH, MYB, MYBL1, MYBPC3, MYCBP2, MYCN, MYCT1, MYH1, MYH10, MYH11, MYH3, MYH6, MYH7, MYL11, MYO16, MYO1A, MYO1B, MYO5A, MYO6, MYO7B, MYOZ2, MYZAP,
NAA11, NAA30, NAA40, NAAA, NAALADL2, NAB1, NABP1, NACA, NACC2, NAPA, NAV2, NBEAL2, NBL1, NCAPG, NCKAP1L, NCKAP5L, NCOA7, NCRUPAR, NCS1, NDC1, NDE1, NDFIP2-AS1, NDRG2, NDRG4, NDST3,
NEB, NEBL, NECTIN4, NEDD4L, NEK2, NELL1, NEMF, NEMP2, NET1, NEURL1B, NF1, NF2, NFIA, NFYA, NFYC, NGLY1, NHERF2, NHSL3, NICOL1, NID2, NIN, NINJ2, NIPAL1, NISCH, NKAIN1,
NKAIN2, NKAIN3, NKAP, NKAPL, NKTR, NKX2-2, NKX2-4, NLRC5, NME8, NMNAT3, NMS, NOC2L, NOL8, NOPCHAP1, NOVA1, NOX4, NPC1, NPEPPS, NPFFR1, NPFFR2, NPL, NPPC, NPY, NPY2R, NR2F1-AS1,
NR2F2-AS1, NRADDP, NRG1, NRP2, NSMCE4A, NTNG2, NTRK2, NTSR2, NUAK2, NUDT12, NUDT18, NUMA1, NUP160, NUP214, NUP37, NUP93, NUTF2, NXF1, NXF3, NXPE1, NYAP2, NYX, OCLN, ODF2L, ODR4,
OFCC1, OGDHL, OLFM4, ONECUT2, OPA1-AS1, OPN3, OPN5, OR10K1, OR10Z1, OR11H4, OR1F2P, OR1L6, OR2A25, OR2AP1, OR2AT4, OR2K2, OR2L13, OR4C11, OR4C15, OR4C3, OR4X2, OR51B4, OR51G1, OR52M1, OR52W1,
OR56A5, OR5M11, OR8B8, OSBP2, OSBPL10, OSBPL2, OSBPL8, OSGEPL1, OSGEPL1-AS1, OTUD7A, OVOL1, OXCT1, P2RX4, P2RY4, P4HA1, P4HA3, PABIR1, PABIR2, PAFAH1B1, PAH, PALM2AKAP2, PAM, PANX1, PAQR8, PARP2,
PARP6, PARP8, PART1, PARVA, PARVB, PATL1, PAX3, PAX6, PAXBP1, PCAT1, PCBP1, PCDH15, PCDH9-AS3, PCDHA10, PCDHA12, PCDHA2, PCDHA6, PCDHB19P, PCDHB9, PCDHGA2, PCDHGB3, PCDHGB7, PCED1A, PCGF5, PCNX2,
PCSK2, PCYT1B, PDCD1LG2, PDE2A, PDE6D, PDE8A, PDE9A, PDGFRA, PDLIM2, PDZD11, PDZD2, PDZRN4, PEBP1, PEF1, PELO, PER2, PEX1, PEX13, PEX14, PEX5L, PFAS, PFKFB1, PGCKA1, PGD, PGGT1B,
PGM2, PGM3, PGPEP1L, PHACTR1, PHAF1, PHC3, PHEX, PHF12, PHF20L1, PHLDB1, PHLDB2, PIAS2, PICALM, PIGA, PIGC, PIGU, PIH1D1, PIK3C2A, PIK3C2B, PIN4, PIP, PIP4P2, PKN2, PKN3, PKP4,
PLA2G2F, PLA2G7, PLAU, PLB1, PLCD4, PLCE1, PLCL2, PLCZ1, PLD1, PLEK2, PLEKHA6, PLEKHB1, PLEKHH1, PLEKHO1, PLEKHS1, PLP1, PLPPR1, PLS1, PLS3, PLSCR5, PLXNA2, PLXNB1, PM20D1, PMS1, PNPLA1,
PNPLA8, POLG, POLN, POLR1D, POLR2B, POLR2I, POLR3F, PPARG, PPARGC1A, PPDPF, PPFIA2, PPFIA4, PPHLN1, PPIE, PPIL6, PPIP5K1, PPM1H, PPM1L, PPP1R12A, PPP1R14D, PPP1R1A, PPP1R37, PPP1R9B, PPP2R2B-IT1, PPP2R3A,
PPP3CB, PPP3CC, PPP4R1L, PRAG1, PRC1, PRDM16, PRDX3, PREX2, PRICKLE2-AS1, PRKAR1A, PRKAR2A, PRKAR2B, PRKCD, PRKCH, PRKCQ-AS1, PRKDC, PRLR, PRMT5, PROKR1, PRR15, PRR9, PRRG1, PRRT2, PRSS35, PRUNE2,
PSMA1, PSMA2, PSMA3, PSMA4, PSMA6, PSMB3, PSMC6, PSMD3, PSME2, PSMG2, PTBP2, PTCH1, PTCRA, PTGR3, PTK2B, PTK7, PTN, PTOV1, PTPDC1, PTPRG, PTPRG-AS1, PWWP2A, PYGL, PYGO2, PYM1,
QPCT, QSER1, QSOX1, R3HDM1, RAB10, RAB11FIP1, RAB13, RAB34, RAB3GAP2, RAB6B, RAB9A, RABGAP1, RABGAP1L, RABIF, RAD21-AS1, RAD9B, RAE1, RALGAPB, RANBP17, RANBP3L, RANBP9, RAPGEF3, RAPGEF4, RASAL2, RASEF,
RASGRP2, RASGRP3, RASIP1, RASSF5, RASSF8, RB1, RBBP7, RBM15B, RBM33, RBPJ, RC3H2, RCAN3, RCE1, RDX, REEP3, RELA, REM2, REP15, RETREG1, RFESD, RFX3, RFXANK, RGS13, RGS21, RGS3,
RGSL1, RHBDF1, RHEBL1, RHOBTB3, RHOJ, RHPN2, RIIAD1, RIMKLB, RIMS1, RIMS2, RIN2, RIOK2, RIOX2, RIPOR2, RMDN2, RMI1, RNASE1, RNF11, RNF133, RNF138, RNF138P1, RNF144B, RNF148, RNF169, RNF175,
RNF181, RNF186, RNF34, RNF40, RNF43, RNU6-16P, RNU6-31P, RNU6-67P, ROBO2, RORB, RP1L1, RPGR, RPGRIP1, RPGRIP1L, RPL13AP6, RPL21, RPL26, RPRD1B, RPRM, RPS15A, RPS3A, RPS6KA5, RRAD, RRAGC, RRM1,
RRN3, RSF1, RSPO1, RTKN, RTL4, RTN1, RTN3, RUFY2, RUNDC3A, RUNX1, RUSC2, RYR2, RYR3, S100A10, SACK1A, SAFB, SALL3, SAMD12, SAMD7, SAMTOR, SAP30, SARS1, SAV1, SCARA5, SCARNA15,
SCLT1, SCML4, SCN11A, SCN2B, SCN8A, SCOC, SCP2, SCRG1, SDR16C5, SDR9C7, SEC14L2, SEC16B, SEC63, SECISBP2L, SELENOI, SELENOK, SELENON, SEMA4G, SEPTIN11, SEPTIN7, SEPTIN9, SERGEF, SERPINA3, SERPINB10, SERPINB11,
SERTAD4-AS1, SETD1B, SETD3, SETD5, SF3B4, SFMBT1, SFRP2, SFTA2, SFXN3, SFXN5, SGIP1, SH2D2A, SH2D4A, SH3BGRL, SH3BGRL2, SH3BP4, SHBG, SHH, SHISAL2B, SHKBP1, SHPRH, SIDT1, SIGLEC1, SIPA1, SIRPD,
SIX5, SKOR2, SKP1P2, SKP2, SLAMF1, SLC10A7, SLC11A2, SLC12A1, SLC14A2, SLC16A2, SLC16A9, SLC18B1, SLC1A4, SLC22A16, SLC23A1, SLC24A1, SLC25A14, SLC25A28, SLC25A30, SLC26A7, SLC2A13, SLC30A7, SLC35B1, SLC35F3, SLC35H1,
SLC36A1, SLC37A3, SLC38A11, SLC38A4, SLC39A10, SLC39A12, SLC39A5, SLC39A6, SLC39A9, SLC40A1, SLC44A2, SLC44A3, SLC45A2, SLC4A4, SLC5A3, SLC6A1, SLC6A14, SLC7A13, SLC7A7, SLC9A7, SLC9A8, SLCO2B1, SLF1, SLITRK4, SLX4,
SMAD3, SMARCA2, SMARCAD1, SMARCB1, SMARCE1, SMC2, SMC3, SMCR5, SMG7, SMG9, SMIM12, SMIM18, SMO, SMPDL3B, SNHG17, SNORA11B, SNORA19, SNORA25, SNORA31, SNORA55, SNORA62, SNORA63, SNORA66, SNORA70, SNORD112,
SNORD113-2, SNORD113-9, SNORD114-10, SNORD114-9, SNORD18A, SNORD53, SNORD63, SNORD69, SNORD77, SNORD78, SNRPB2, SNX10, SNX11, SNX27, SOAT1, SORBS2, SORT1, SOS2, SOSTDC1, SOX2-OT, SOX21, SOX5, SPACA1, SPAG17, SPAG8,
SPATA13, SPATA21, SPATA3, SPATA31A3, SPATA6L, SPCS3, SPEF2, SPHK2, SPINT1, SPMIP5, SPMIP7, SPNS3, SPOPL, SPPL2A, SPRR1A, SPRR2D, SPRY3, SPTAN1, SRBD1, SREBF2, SREK1IP1, SRGAP2, SRGAP2B, SRGAP3, SRPK2,
SRSF1, SRSF11, SS18, SS18L2, SSBP2, SSH2, ST13P4, ST3GAL3, ST6GALNAC5, ST7, ST7-OT4, ST7L, ST8SIA1, ST8SIA5, STAG1, STAT4, STEAP1, STEAP2, STIL, STIP1, STON1-GTF2A1L, STON2, STRBP, STX17, SUFU,
SULF1, SULF2, SULT1B1, SUN2, SUSD1, SV2C, SVIL, SVOP, SWT1, SYNE1, SYNE2, SYNJ2BP-COX16, SYNPO2L, SYNRG, SYT11, SYT7, SYT9, SYTL4, TAAR9, TAC3, TAF9, TANC1, TANGO2, TAS2R41, TBC1D1,
TBC1D23, TBC1D25, TBC1D2B, TBC1D5, TBC1D7, TBX18, TBX22, TBXAS1, TCF4, TCN2, TCP11, TCP11L2, TCP11X2, TDH, TEC, TEKT3, TENT2, TENT5A, TERB1, TEX2, TEX38, TFAM, TGFBRAP1, TGIF1, TGIF2,
TGIF2-RAB5IF, TGM3, TGM6, THADA, THBS3, THOC5, TIE1, TIFA, TIGD3, TIMP4, TIPE1, TLN2, TLNRD1, TM4SF1, TM4SF19-DYNLT2B, TM9SF4, TMC2, TMC5, TMEM108, TMEM147, TMEM150A, TMEM161B, TMEM176B, TMEM184C, TMEM236,
TMEM238L, TMEM273, TMEM37, TMEM50A, TMEM79, TMIGD1, TMPRSS2, TMPRSS3, TMPRSS4, TMPRSS7, TMSB10, TMSB4X, TMTC1, TNC, TNFAIP1, TNFRSF11A, TNFSF15, TNIK, TNK1, TNKS, TNKS2, TNS1, TOM1L2, TOMM40, TOP6BL,
TP53, TP53BP1, TP63, TPM3, TRA, TRA2B, TRAC, TRAF4, TRAK2, TRAPPC10, TRAPPC3, TRARG1, TRAT1, TRDC, TRDN, TREM1, TRIB1, TRIM2, TRIM23, TRIM3, TRIM42, TRIML1, TRIP12, TRMT2A, TRMT9B,
TRNT1, TRPC3, TRPC5, TRPM1, TRPM8, TRPV6, TSC1, TSHZ2, TSNAX, TSNAX-DISC1, TSPAN13, TSPAN33, TSPAN5, TSPYL2, TTC13, TTC19, TTC32, TTC36, TTC39B, TTC39C, TTC9, TTLL4, TTN, TTPAL, TUBA3E,
TUBAL3, TUBB2A, TUBB3, TUG1, TUSC2, TUT4, TWSG1, TXLNG, TXNDC17, TXNRD1, TXNRD2, U2AF2, U2SURP, UBAC2, UBAP1, UBE2M, UBE2R2, UBE2Z, UBE3A, UBE4B, UBL7, UBN1, UBR4, UBTF, UBXN1,
UBXN4, UCK2, UFSP1, UGP2, UHRF1, UNC119, UNC45A, UNC5B-AS1, UNC5CL, UNC79, UNCX, UOX, UPP2, UROD, USH2A, USP11, USP14, USP19, USP3, USP31, USP37, USP50, USP53, USP6NL, UTRN,
UVRAG, UXS1, VAMP1, VANGL1, VARS1, VCAM1, VDAC2, VDAC3, VEPH1, VEZT, VPS13D, VPS26B, VPS37A, VPS45, VSNL1, VWA3B, WASF3, WASHC4, WBP1L, WDR25, WDR59, WEE1, WLS, WNT16, WRN,
WWC2, WWOX, XIAP, XK, XPNPEP1, XPO7, XRCC6, XRRA1, YAP1, YBX1, YIPF3, YIPF6, YLPM1, YPEL2, YTHDF2, YWHAE, ZBED11, ZBED2, ZBTB1, ZBTB16, ZBTB25, ZC2HC1A, ZC3H12C, ZC3H13, ZC3H6,
ZDHHC14, ZDHHC2, ZDHHC21, ZDHHC23, ZEB1-AS1, ZFAT, ZFP2, ZFP62, ZHX2, ZIC1, ZIC5, ZMIZ1, ZNF148, ZNF239, ZNF24, ZNF25, ZNF277, ZNF292, ZNF385D, ZNF420, ZNF513, ZNF521, ZNF532, ZNF536, ZNF550,
ZNF568, ZNF608, ZNF609, ZNF664, ZNF664-RFLNA, ZNF691, ZNF75A, ZNF775, ZNF80, ZNF804A, ZRANB2-DT, ZSCAN2, ZSCAN29

Gene set: SOX4
SRY (sex determining region Y)-box 4. This intronless gene encodes a member of the SOX (SRY-related HMG-box) family of transcription factors involved in the regulation of embryonic development and in the determination of the cell fate. The encoded protein may act as a transcriptional regulator after forming a protein complex with other proteins, such as syndecan binding protein (syntenin). The protein may function in the apoptosis pathway leading to cell death as well as to tumorigenesis and may mediate downstream effects of parathyroid hormone (PTH) and PTH-related protein (PTHrP) in bone development. The solution structure has been resolved for the HMG-box of a similar mouse protein. [provided by RefSeq, Jul 2008] (NCBI Entrez Gene Database, 6659)
